Organism: Homo sapiens
Source: Enrichr library Cancer Cell Line Encyclopedia
Set type: genes highly expressed in a cancer cell line relative to other lines
Resource: https://portals.broadinstitute.org/ccle/home

Genes (34):
- A2ML1 (alpha-2-macroglobulin like 1)
- AADAC (arylacetamide deacetylase)
- AGO3 (argonaute RISC catalytic component 3)
- APOL2 (apolipoprotein L2)
- ATG16L1 (autophagy related 16 like 1)
- ATG9B (autophagy related 9B)
- BLID (BH3-like motif containing, cell death inducer)
- C1orf220 (chromosome 1 putative open reading frame 220)
- CAPN8 (calpain 8)
- CLNK (cytokine dependent hematopoietic cell linker)
- CLTC-IT1
- CRYGS (crystallin gamma S)
- DUSP18 (dual specificity phosphatase 18)
- FAM86C1P (family with sequence similarity 86 member C1, pseudogene)
- GREB1L (GREB1 like retinoic acid receptor coactivator)
- LOC100130894
- LOC100505912 (uncharacterized LOC100505912)
- LOC100506075
- LOC100506080
- LOC283392
- LOC339894
- LOC648691
- LOC730091
- MILR1 (mast cell immunoglobulin like receptor 1)
- MYH15 (myosin heavy chain 15)
- NOX5 (NADPH oxidase 5)
- PADI1 (peptidyl arginine deiminase 1)
- PKD1L2 (polycystin 1 like 2 (gene/pseudogene))
- RASA1 (RAS p21 protein activator 1)
- RFPL3S (RFPL3 antisense)
- TRIM66 (tripartite motif containing 66)
- TRIM78P
- TUG1 (taurine up-regulated 1)
- ZNF547 (zinc finger protein 547)

Gene list: PANC0203 PANCREAS
